Gene list: Abnormal Regulatory T Cell Physiology MP:0004946
Species: Mus musculus
Database: Enrichr library MGI Mammalian Phenotype Level 4 2024
Set type: genes associated with a phenotype
Resource: http://www.informatics.jax.org/

Genes (22):
- Adcyap1 (adenylate cyclase activating polypeptide 1)
- Adgre1 (adhesion G protein-coupled receptor E1)
- Aire (autoimmune regulator)
- Ccl1 (C-C motif chemokine ligand 1)
- Cd247 (CD247 antigen)
- Cd274 (CD274 antigen)
- Cd3e (CD3 antigen, epsilon polypeptide)
- Dtx1 (deltex 1, E3 ubiquitin ligase)
- Fgl2 (fibrinogen-like protein 2)
- Foxp3 (forkhead box P3)
- Gpr15 (G protein-coupled receptor 15)
- Ido2 (indoleamine 2,3-dioxygenase 2)
- Il10 (interleukin 10)
- Il2 (interleukin 2)
- Il2ra (interleukin 2 receptor, alpha chain)
- Il9r (interleukin 9 receptor)
- Mir125a (microRNA 125a)
- MIR146A
- Rnf128 (ring finger protein 128)
- Rxra (retinoid X receptor alpha)
- Sell (selectin, lymphocyte)
- Zap70 (zeta-chain (TCR) associated protein kinase)
